# single-species biofilm formation

Organism: Nakaseomyces glabratus CBS 138
Source: Gene Ontology annotations
Aspect: biological process
Evidence codes: IMP mutant phenotype

A process in which planktonically growing microorganisms of the same species grow at a liquid-air interface or on a solid substrate under the flow of a liquid and produce extracellular polymers that facilitate matrix formation, resulting in a change in the organisms' growth rate and gene transcription.

Genes annotated directly (3):
- CAN1: acts upstream of or within, IMP PMID:38903792
- TPO1_2 (MFS transporter): acts upstream of or within, IMP PMID:27780306
- MSS11 (Mss11p): acts upstream of or within, IMP PMID:38239503

Further genes annotated to more specific terms (5):
EPA3, EPA6, RIF1, SIR4, YAK1

Identifier: GO:0044010
Parent terms: is a biofilm formation; is a biological process involved in intraspecies interaction between organisms
Child terms with annotated genes: single-species submerged biofilm formation (5)
